L-amino-acid oxidase activity
Xenopus laevis, Gene Ontology annotations

Catalysis of the reaction: an L-alpha-amino acid + H2O + O2 = a 2-oxocarboxylate + H2O2 + NH4+.

Identifier: GO:0001716
Parent terms: is a primary methylamine oxidase activity
Aspect: molecular function
Evidence codes: IEA electronic annotation

Genes annotated directly (1):
- il4i1.L (interleukin 4 induced 1 L homeolog): enables, IEA
